Organism: Homo sapiens
Source: TransmiR v3, ChIP-seq

Level 1: binding at a predicted promoter (141):
hsa-mir-6886, hsa-mir-26b, hsa-mir-1184-2, hsa-mir-4521, hsa-mir-4706, hsa-mir-3913-1, hsa-mir-3648-2, hsa-mir-4999, hsa-mir-6736, hsa-mir-10392, hsa-mir-4666a, hsa-mir-6859-2, hsa-mir-6511a-2, hsa-mir-3184, hsa-mir-6787, hsa-mir-6511a-3, hsa-mir-6505, hsa-mir-4754, hsa-mir-1184-1, hsa-mir-1302-3, hsa-mir-671, hsa-mir-12119, hsa-mir-4730, hsa-mir-1302-2, hsa-mir-320e,
hsa-mir-4522, hsa-mir-3605, hsa-mir-4672, hsa-mir-12122, hsa-mir-3155a, hsa-mir-92b, hsa-mir-197, hsa-mir-4729, hsa-mir-196a-1, hsa-mir-6782, hsa-mir-6843, hsa-mir-6883, hsa-mir-6775, hsa-mir-2116, hsa-mir-3680-2, hsa-mir-9986, hsa-mir-4674, hsa-mir-10396a, hsa-mir-7976, hsa-mir-3180-1, hsa-mir-3188, hsa-mir-3661, hsa-mir-5087, hsa-mir-4726, hsa-mir-330,
hsa-mir-9851, hsa-mir-548e, hsa-mir-4737, hsa-mir-6796, hsa-mir-3190, hsa-mir-6863, hsa-mir-4767, hsa-mir-1843, hsa-mir-33b, hsa-mir-6784, hsa-mir-12135, hsa-mir-4477a, hsa-mir-4758, hsa-mir-629, hsa-mir-6770-2, hsa-mir-7850, hsa-mir-3178, hsa-mir-4638, hsa-mir-3664, hsa-mir-6785, hsa-mir-3913-2, hsa-mir-548h-2, hsa-mir-6089-1, hsa-mir-4486, hsa-mir-3159,
hsa-mir-3202-1, hsa-mir-6762, hsa-mir-659, hsa-mir-8089, hsa-mir-9898, hsa-mir-7107, hsa-mir-12136, hsa-mir-6773, hsa-mir-3975, hsa-mir-5690, hsa-mir-6090, hsa-mir-7853, hsa-mir-3198-2, hsa-mir-4425, hsa-mir-4667, hsa-mir-4317, hsa-mir-4728, hsa-mir-6860, hsa-mir-1302-10, hsa-mir-6880, hsa-mir-4530, hsa-mir-4645, hsa-mir-5684, hsa-mir-6777, hsa-mir-6825,
hsa-mir-3908, hsa-mir-10398, hsa-mir-4505, hsa-mir-5787, hsa-mir-181a-2, hsa-mir-5696, hsa-mir-5004, hsa-mir-9-3, hsa-mir-661, hsa-mir-6073, hsa-mir-4756, hsa-mir-11401, hsa-mir-4256, hsa-mir-6129, hsa-mir-4642, hsa-mir-564, hsa-mir-3128, hsa-mir-7855, hsa-mir-10394, hsa-mir-3124, hsa-mir-4734, hsa-mir-548v, hsa-mir-3180-2, hsa-mir-1305, hsa-mir-5692b,
hsa-mir-10523, hsa-mir-1225, hsa-mir-107, hsa-mir-4751, hsa-mir-12132, hsa-mir-12127, hsa-mir-3180-5, hsa-mir-648, hsa-mir-6730, hsa-mir-7114, hsa-mir-181b-2, hsa-mir-3919, hsa-mir-4284, hsa-mir-455, hsa-mir-4515, hsa-mir-3180-3

Level 2: binding at a promoter supported by high-throughput data (295):
hsa-let-7a-1, hsa-let-7d, hsa-let-7e, hsa-let-7f-1, hsa-let-7g, hsa-let-7i, hsa-mir-101-1, hsa-mir-103a-1, hsa-mir-103a-2, hsa-mir-106b, hsa-mir-1180, hsa-mir-1199, hsa-mir-1244-1, hsa-mir-1248, hsa-mir-125a, hsa-mir-1268b, hsa-mir-1273c, hsa-mir-1276, hsa-mir-1278, hsa-mir-1281, hsa-mir-1289-1, hsa-mir-1292, hsa-mir-1293, hsa-mir-1302-11, hsa-mir-1303,
hsa-mir-1304, hsa-mir-1306, hsa-mir-1322, hsa-mir-1343, hsa-mir-135b, hsa-mir-146a, hsa-mir-155, hsa-mir-15a, hsa-mir-16-1, hsa-mir-182, hsa-mir-1825, hsa-mir-183, hsa-mir-1914, hsa-mir-21, hsa-mir-210, hsa-mir-224, hsa-mir-2277, hsa-mir-2467, hsa-mir-25, hsa-mir-26a-2, hsa-mir-28, hsa-mir-2909, hsa-mir-301a, hsa-mir-3064, hsa-mir-30b,
hsa-mir-30c-1, hsa-mir-30d, hsa-mir-30e, hsa-mir-3115, hsa-mir-3116-1, hsa-mir-3121, hsa-mir-3122, hsa-mir-3137, hsa-mir-3142, hsa-mir-3153, hsa-mir-3163, hsa-mir-3177, hsa-mir-3179-1, hsa-mir-3179-4, hsa-mir-3192, hsa-mir-3196, hsa-mir-3199-2, hsa-mir-320a, hsa-mir-339, hsa-mir-33a, hsa-mir-340, hsa-mir-3613, hsa-mir-3618, hsa-mir-3619, hsa-mir-3620,
hsa-mir-3652, hsa-mir-3671, hsa-mir-3677, hsa-mir-3909, hsa-mir-3912, hsa-mir-3939, hsa-mir-3941, hsa-mir-3978, hsa-mir-423, hsa-mir-4263, hsa-mir-4293, hsa-mir-4306, hsa-mir-4315-1, hsa-mir-4315-2, hsa-mir-4421, hsa-mir-4422, hsa-mir-4427, hsa-mir-4440, hsa-mir-4441, hsa-mir-4444-1, hsa-mir-4448, hsa-mir-4458, hsa-mir-4461, hsa-mir-4470, hsa-mir-4485,
hsa-mir-4498, hsa-mir-4506, hsa-mir-4511, hsa-mir-4512, hsa-mir-452, hsa-mir-4523, hsa-mir-454, hsa-mir-4635, hsa-mir-4647, hsa-mir-4651, hsa-mir-4653, hsa-mir-4659a, hsa-mir-4668, hsa-mir-4669, hsa-mir-4673, hsa-mir-4677, hsa-mir-4681, hsa-mir-4687, hsa-mir-4700, hsa-mir-4723, hsa-mir-4727, hsa-mir-4733, hsa-mir-4738, hsa-mir-4745, hsa-mir-4748,
hsa-mir-4749, hsa-mir-4750, hsa-mir-4753, hsa-mir-4755, hsa-mir-4771-2, hsa-mir-4779, hsa-mir-4781, hsa-mir-4782, hsa-mir-4784, hsa-mir-4800, hsa-mir-484, hsa-mir-499a, hsa-mir-5000, hsa-mir-5009, hsa-mir-5047, hsa-mir-5089, hsa-mir-5094, hsa-mir-548a-3, hsa-mir-548ac, hsa-mir-548al, hsa-mir-548ar, hsa-mir-548aw, hsa-mir-548d-1, hsa-mir-548k, hsa-mir-548o-2,
hsa-mir-550a-1, hsa-mir-550a-2, hsa-mir-554, hsa-mir-555, hsa-mir-558, hsa-mir-5584, hsa-mir-5585, hsa-mir-5687, hsa-mir-5697, hsa-mir-5706, hsa-mir-571, hsa-mir-586, hsa-mir-590, hsa-mir-591, hsa-mir-593, hsa-mir-600, hsa-mir-601, hsa-mir-607, hsa-mir-6070, hsa-mir-6079, hsa-mir-611, hsa-mir-612, hsa-mir-613, hsa-mir-614, hsa-mir-616,
hsa-mir-620, hsa-mir-621, hsa-mir-628, hsa-mir-630, hsa-mir-632, hsa-mir-635, hsa-mir-636, hsa-mir-638, hsa-mir-641, hsa-mir-647, hsa-mir-6500, hsa-mir-6506, hsa-mir-6511a-1, hsa-mir-6511b-1, hsa-mir-6514, hsa-mir-6516, hsa-mir-652, hsa-mir-658, hsa-mir-664b, hsa-mir-6719, hsa-mir-6726, hsa-mir-6728, hsa-mir-6734, hsa-mir-6739, hsa-mir-6740,
hsa-mir-6741, hsa-mir-6743, hsa-mir-6746, hsa-mir-6747, hsa-mir-6748, hsa-mir-6751, hsa-mir-6754, hsa-mir-6755, hsa-mir-6758, hsa-mir-6759, hsa-mir-6766, hsa-mir-6767, hsa-mir-6769a, hsa-mir-6770-1, hsa-mir-6770-3, hsa-mir-6776, hsa-mir-6778, hsa-mir-6779, hsa-mir-6780a, hsa-mir-6783, hsa-mir-6786, hsa-mir-6793, hsa-mir-6797, hsa-mir-6798, hsa-mir-6799,
hsa-mir-6800, hsa-mir-6801, hsa-mir-6802, hsa-mir-6803, hsa-mir-6804, hsa-mir-6805, hsa-mir-6806, hsa-mir-6807, hsa-mir-6810, hsa-mir-6814, hsa-mir-6816, hsa-mir-6817, hsa-mir-6818, hsa-mir-6823, hsa-mir-6827, hsa-mir-6830, hsa-mir-6831, hsa-mir-6832, hsa-mir-6837, hsa-mir-6838, hsa-mir-6840, hsa-mir-6848, hsa-mir-6852, hsa-mir-6853, hsa-mir-6857,
hsa-mir-6859-1, hsa-mir-6859-3, hsa-mir-6864, hsa-mir-6865, hsa-mir-6866, hsa-mir-6869, hsa-mir-6870, hsa-mir-6871, hsa-mir-6879, hsa-mir-6881, hsa-mir-6882, hsa-mir-6888, hsa-mir-6889, hsa-mir-6892, hsa-mir-6894, hsa-mir-6895, hsa-mir-7-1, hsa-mir-7106, hsa-mir-7109, hsa-mir-7150, hsa-mir-761, hsa-mir-762, hsa-mir-765, hsa-mir-769, hsa-mir-7705,
hsa-mir-7974, hsa-mir-8055, hsa-mir-8063, hsa-mir-8072, hsa-mir-8075, hsa-mir-8077, hsa-mir-877, hsa-mir-921, hsa-mir-93, hsa-mir-933, hsa-mir-937, hsa-mir-940, hsa-mir-941-1, hsa-mir-941-2, hsa-mir-941-3, hsa-mir-941-4, hsa-mir-941-5, hsa-mir-943, hsa-mir-96, hsa-mir-99b

Transcription factor: EPAS1 (endothelial PAS domain protein 1)
